Organism: Xenopus tropicalis
Source: Gene Ontology annotations
Aspect: biological process
Evidence codes: IEA electronic annotation

Genes annotated directly (3):
- tgfb2 (transforming growth factor beta 2): acts upstream of or within, IEA
- ptn (pleiotrophin): acts upstream of or within, IEA
- tgfb1 (transforming growth factor beta 1): acts upstream of or within, IEA

Further genes annotated to more specific terms (5):
aurkb, cdc14a, cdc14b, cspp1, map10

GO term: positive regulation of cell division
Any process that activates or increases the frequency, rate or extent of cell division.
Identifier: GO:0051781
Synonyms: up regulation of cell division; up-regulation of cell division; upregulation of cell division
Parent terms: is a positive regulation of cellular process; is a regulation of cell division
Regulates: positively regulates cell division
Child terms with annotated genes: positive regulation of cytokinesis (5)
